# EP300-20729851-FORBRAIN_MIDBRAIN_LIMB_HEART-MOUSE

Organism: Mus musculus (genes given as human orthologs)
Source: Harmonizome dataset ChEA Transcription Factor Binding Site Profiles
Set type: transcription factor binding site profile
Association: gene-transcription factor binding site profile associations from low-throughput or high-throughput transcription factor functional studies
Measurement: association by data aggregation

Genes (1628):
RFFL, DOCK6, YPEL2, RBM24, NRXN1, BACH2, FYCO1, SKI, RPS6KA2, LEMD1, LYRM9, OSR2, SLC35E3, CDC42BPA, MYO5C, TRPS1, GATA2, B4GALT5, TJAP1, PLXNB2, DES, PITPNM2, EBF3, ADGRL2, RFX4,
CNN3, DDX39B, CACNA1G, RILPL1, CCDC63, SIAH1, E2F2, WNT5A, FOXO3, MEX3D, MAP1B, CCR10, JMJD8, SLIT1, SLC37A1, TAS2R1, DYSF, TGFB3, WNT1, CSNK1A1, COL6A5, CRHR1, ZNF646, SLC24A2, PBK,
MYO1H, ZBTB38, PRKCA, SF3A3, EIF2AK3, AFAP1L1, FOXC1, INO80, GIT1, SMIM24, HNRNPDL, FGF9, ZFP91, KLHL2, POLR2A, ITGA11, MATR3, PRDM1, CCDC9, TBC1D10B, LCTL, MACROH2A1, JARID2, KSR2, LRRN3,
MYCN, RIOX2, PAG1, GNAI2, SLC23A2, STRA13, JPH1, SMAD3, SULF1, CPB2, NFATC2, DLG4, SORBS2, BRPF3, ADGRV1, TACR2, ACTN4, MYH6, IRX5, NR4A2, USP46, FOXN3, S1PR2, ANKRD36, MMP16,
NDUFC2, CSRNP1, PKHD1L1, SEMA6D, FBXL19, NFIL3, AQP8, SEZ6L, ZNF800, RDH5, KLF6, OGFRL1, WDR6, ANGPTL2, CHD7, PRC1, TGFBI, SCGB1A1, TNS4, ZFHX4, AKT1, PLCB4, UBE2V1, FLRT1, NFKB1,
JOSD1, NOG, CYP26B1, IGFBP2, VSTM4, MRM1, PRKAB1, GLI2, SKIDA1, ZHX1, NOTCH1, LRRC15, RHBDD1, SETD6, SLC2A1, P4HA3, DCLK1, ZFP36L2, FAM89A, SLAIN1, VGLL4, MYCL, NR2F1, TMEM53, MLH3,
CPLX3, VIM, PFN1, TRAK1, PLK3, TNKS, CTBP2, KITLG, GCNT2, IMPDH1, NAGLU, ZNF423, CHD6, NOVA1, AK1, DST, IFT70B, KLHL7, NUP160, CORO2B, RCSD1, PRDM6, FOXB1, EPHA4, AFTPH,
FAM107B, MYH9, CBX8, DIXDC1, MPG, SMOX, SEMA5B, TUT7, ZDHHC11, IGF2BP3, GPCPD1, COA4, DOT1L, DOCK9, SUSD3, MRPL58, TRIM55, SLC25A37, KRT8, ARID1B, SPARC, TOX, SLC6A9, CCND2, PAN3,
ARVCF, CCDC9B, TRAF3IP2, HSPG2, CRTAM, PNRC2, SGSM1, RASSF3, CTDSP2, FRZB, INHA, ELF1, EMX2, BNIP3L, MAP4, EPC1, LMO4, ENHO, POU3F4, GAST, KDM5B, SCRN1, SMG9, ZCCHC8, SMARCC2,
PLEKHO1, PTK7, RAB30, EN2, CASP7, ESYT1, RIPOR1, SMAD7, MICAL2, ASB4, MYL4, PCDH17, RND3, NFAM1, PGPEP1, KIRREL1, ZBTB1, PNRC1, GOLM1, ATP6V0E2, KDM6B, TAL2, MRPL23, APBB2, SLC8A1,
TNRC18, EDIL3, SLC16A6, CAPN8, MRPS18A, GRID2, CTDSP1, SHF, MTMR4, LSP1, FST, HES6, EXTL3, CLIP1, RFK, STOX2, HOXA10, SYNJ2, BARD1, NES, TAL1, GGA3, SAMD4A, MAGI1, DAAM1,
NAPRT, NKX6-2, UBE2C, GSE1, DMRT3, PCYOX1L, BBLN, BHLHE41, TMEM222, TFAP2A, TNFRSF18, NLGN1, HDAC5, AMOTL2, LARGE1, TTC28, H2BC27P, DNAH2, ADGRA1, TEX44, TTLL4, TMEM47, NCKAP5L, RNF43, OIT3,
DDAH2, DHX58, MAST4, COL18A1, NCOA3, EIF4G2, DUSP4, C14orf180, VASH1, EGFL7, CDC14A, BMPR1B, CFAP20, PIP5K1B, XPR1, INPPL1, KCNJ10, BIN3, PMEPA1, BTBD1, EGR1, ANK1, MYL12B, NFE2L2, VPS53,
EIF1AD, ETV4, MACROD2, LRRN1, LIMCH1, FOXN2, DOK6, GPSM1, JUN, PTBP3, ARFGAP3, PTBP1, SHC4, VTA1, ATG3, ID2, PLB1, IL17B, CCR7, CA4, ARHGAP28, GADD45B, RINL, PDE10A, ACKR3,
MORN1, TOMM40, GFRA1, TRAF3, ABCB10, FRS2, PPP1R15B, ATP1A1, CNOT6L, VASP, MXI1, CCDC86, SERPINH1, KMT2E, PUF60, NFIB, TSPAN33, CHD2, H2BC8, PFDN1, MSI2, DAB2IP, EHMT1, IRS2, PRICKLE1,
BARHL1, GFRA3, HPCAL4, TNS3, NGFR, HAND2, LPP, BIRC2, CPLX4, INVS, PRR5L, TNFRSF19, FMO1, ITLN1, SORBS3, DRC11, UGGT1, NGF, NREP, MFNG, ADAMTS10, CNDP2, COX20, TBX4, SLC25A38,
SIPA1L2, EFNB2, ALDH18A1, NHLH2, ZNF219, NMRK2, ESRRG, SMG7, ABRACL, NR6A1, ZBTB18, CLASP1, RASGEF1B, SLC18A2, SH2B3, TMIGD1, SLC2A9, FOXP4, PKNOX2, ASCL1, GDPD5, FLRT3, PCBP4, STAB1, C12orf42,
MAB21L2, SSBP3, IRF2BPL, RHBDL1, ROCK2, CDON, RHOBTB2, PRRC2B, HGD, TMEM108, AGPAT4, EPHA3, FRMD8, PIK3C2A, SLA, DBN1, RNASE6, CLVS1, LZTS2, LURAP1L, IRF8, FAM117A, NT5C, HMGCS2, HTRA1,
ERC2, RIMKLB, DYRK1A, ARHGEF12, DYNLT2, ADTRP, REPS1, ARGLU1, AKT3, KDM7A, MYL2, PLA2G2C, SCX, PARVB, NDST1, SLC6A1, TMEM62, ARHGAP35, NR2F2, EBF2, BCR, CHN2, MLLT10, UCP3, CDK9,
U2AF2, CADM2, MGST2, MECOM, C16orf86, YY1, SLC14A1, PEG3, SYNPR, BCL9L, PAPOLA, ZFP69, RYR2, HIPK2, BTG2, RPL32, ZNF334, PTMS, SLC45A3, CNOT8, HNRNPL, YBX3, SCARF2, EHBP1, FIG4,
NOX3, FRMD4B, POU3F3, KCTD13, CDC42BPB, ETNPPL, ZFTA, PLXNB1, WSB1, RPS27L, UPB1, HOXD10, HDGF, SGK1, STIM2, NDC1, LEP, PLCB3, PDLIM7, PDK1, KLC3, ZBTB20, TNS1, HBG2, SCN5A,
ARID1A, FLOT1, ZMYND8, ZNF791, LRIG3, METRN, ENC1, RHBDL3, METTL9, YWHAZ, GATA5, TINAGL1, MYLIP, BTBD2, PMPCB, RLIM, TNFRSF21, NOSTRIN, TUBB3, SERINC2, NUAK2, SBF2, RGS9BP, MRPL48, MAF,
MBNL2, DDC, BAZ2B, FZD9, LMNA, TMPO, CAMK2N1, TAF4B, ADPGK, IL17RD, RING1, SOX11, CRIP2, ADRB1, MPRIP, CCDC33, SHLD1, RGS3, TSPAN12, TSPAN14, GTF2A1, LIPG, NLN, TIMP3, PBX3,
TPPP3, SH3PXD2B, SERTAD1, DIP2B, KIF1A, H2AC12, BCL2L11, RNF220, RHOC, CDK5RAP2, RASL11B, MICAL3, CSRP2, CENPS, SNX15, COX14, IRX1, RASGRP1, ZNFX1, WASF2, UNC5C, TBC1D10A, AQR, NCALD, LMO1,
C1orf216, PCSK5, NFE2, VMA22, UNC5B, BCL11A, FRAT2, MUC5B, ZNF503, DYNC2LI1, PTGR3, SLC41A3, ZFP36L1, OCIAD2, TMF1, GAPDH, PABPC4, CIAO3, RETREG1, COL5A2, BLCAP, GAS2L3, TNFRSF13B, RAB8B, DUSP3,
PBX1, CNN1, PLEKHA6, ZBTB21, ARHGEF3, FZD3, PLAC1, ST6GALNAC3, CXCL14, SCN4A, ANXA2, WWC2, JAM3, TSC22D4, DNAAF9, PHF2, TYMP, DDIT4, TGFB2, GALR3, SYT2, PLOD1, IGF2R, CILP, MYLK3,
ANKRD10, MNT, GYPA, FN1, PRDM10, UBR5, AKAP1, SOX5, GRAMD1B, SLC1A2, REEP3, RASSF7, RBM20, UBE2H, DUSP6, SGMS1, HUWE1, BORCS6, ZIC2, TRPM3, SRSF10, RARG, DNASE1, OLFML3, IGF1R,
MEG3, TMEM132D, MKI67, OAZ2, MRO, HAS2, ABLIM1, MED25, TRIM42, ADCYAP1R1, HOXD11, CCDC141, HES1, SPTBN1, CUX2, SULF2, TCF12, SOX9, TTYH1, RAI1, PDE1B, TP53, MAP7D1, HNRNPR, DUSP10,
DLG2, MAP3K20, TMEM168, KPNA2, LTN1, SENP7, ABCA4, ASIC4, PRRX1, B3GNT7, CABP1, CPA5, GCLM, MAB21L1, CCND3, AK9, PGM2L1, PAM, PTPRM, RHOF, LPCAT1, MYO10, SLC25A1, SEC14L1, CFAP45,
SLC1A3, DLC1, HSPB7, MN1, GNG8, ZBTB7C, ZIC1, TRERF1, AFF1, CD82, RAD23A, PABIR1, CPT1A, MICAL1, DPYSL5, ACTC1, PALM2AKAP2, CARNS1, IRX2, SPATA46, JUP, GRHL3, HIPK3, MSI1, ABCD2,
KCNMA1, ANKRD1, GRIK1, TGFBR1, CSF1, GLIS1, MSX2, PRKG1, GULP1, TUBB4B, IGFBPL1, SPARCL1, SPATS2L, LBH, TPM1, SVIL, TRPV4, SRSF9, PLEKHA5, KAT2B, ANK3, FBXL7, PHLDB1, ZCCHC3, NPAS3,
SOX21, SOX6, GMPR, CCDC187, PTPA, FOXP1, PROX1, SKIL, NFKBIZ, RGMB, CREG1, AURKB, CTNNB1, STAT5B, USP13, POU3F1, CDC6, TRIM8, TIMM50, GTF2I, CEBPE, SLC1A5, LASP1, MAPK8IP1, KANSL1L,
AKAP9, GCG, NET1, HEPACAM, EXOC2, BMP7, RTN4R, ST18, PLXND1, ELOVL5, CTNND2, RPS24, CPEB4, PCNP, GNPDA1, P4HA2, CA2, MTFP1, PDGFRB, ZFR, SPEN, TCF4, MEF2C, SRBD1, PTPRO,
TMEM107, ACTN1, CREB5, NEDD4L, ADGRG1, CAMKK1, IMMP1L, CARHSP1, NTN1, SLC4A1, ERCC1, BMF, YWHAE, SP8, TENM4, CDHR3, RPS6, ANO2, MAPK11, GHRH, LAMC2, TRIM58, GSG1, ADO, PEA15,
HBP1, CMPK2, WDFY4, ACTRT2, LIX1, KNCN, UNCX, DACH1, HAS1, EPHB3, NYAP1, DNAJB3P, RSPO4, EMP1, ENOX1, GCLC, CCND1, BMP4, ALAS2, COL9A1, SLC12A8, SSTR3, PLEK2, RAB3IL1, YAP1,
NUPR1, RBMS1, CTTNBP2, ZNRF3, TACC1, COL6A1, TLE6, SHTN1, ABR, PITPNC1, E2F6, RUNX1T1, PDIA5, GNAI3, EVL, FSCN2, GIMAP6, VCAN, POLR2M, LONRF1, IL1R1, SALL3, NPM2, TENT5C, SLC16A13,
ALDH1A3, ARID4A, ZFHX3, INSR, SMARCE1, SLITRK5, PMM1, DACT1, LRTM1, CPA1, PTPRVP, AHNAK, BPGM, PHOX2B, ZNF184, RFX3, MTSS1, TCF7L2, EEF2K, HSCB, OTX1, FECH, TFRC, NINJ2, RNF10,
SRSF4, RHOJ, GAS1, HS6ST1, SMAD6, FADS3, STAMBPL1, KCNE4, BAHCC1, REEP5, ZNF462, ATXN2, GJA8, EVI5, H4C8, PTGER1, MCF2L, RBPMS, ADAMTSL4, MAP2K3, IGDCC4, ZNF644, NOL4L, UBE2L6, FAM124B,
HOXD9, TMEM132C, RARA, SIRT4, PHLDA1, NANP, CDC50B, IFFO2, XIRP1, PLP2, RMC1, TBX20, TGM2, HES5, FEZF2, ACTG2, THADA, ADAMTS6, PHC2, TNK2, FOXP2, NRCAM, TFAP2D, ZBTB4, DUS3L,
CD244, ZNF704, SETD1B, CXCL12, CBX3, ARL4D, LPCAT2, MEF2D, WBP2, BCAS3, CCDC13, FAM53B, RIOX1, UBE2R2, RUVBL2, FGFR2, FBN2, YPEL4, TRPM8, TLE2, DMRTB1, MTUS2, NRXN2, MED13L, TMOD1,
AMN, TATDN2, ZFAND4, GPR19, ANKRD11, CLIC4, HDAC11, L3MBTL3, NELL1, BFSP2, SOX12, ERICH6B, DSCAML1, DPF1, TGFBR3, ARRDC3, CEMIP2, NFATC1, CYB5A, PRRX2, PATZ1, LAMP5, CNTN2, ZNF536, EMB,
PSMA3, MAP1LC3B, ANKRD24, ATP6V1G3, ATP1A2, EHMT2, PXDN, RBFOX2, SPINT2, ZFP41, FRAS1, GPR183, BASP1, CXXC4, DDR1, PIPOX, GAD1, MPPED2, SPIN1, DCLK2, BRD3, FLI1, RPS14, UBR3, ID1,
MAFK, GDPD4, PROKR1, IER5L, ERF, DHDDS, C1orf116, URM1, TLR5, RBX1, SERTAD2, SP7, TLNRD1, FBLN2, GAB2, CXCR4, SEMA3F, CTNNAL1, AZIN1, KLF9, JOSD2, NELL2, HNRNPLL, LGALS3, TCF3,
ADRA2A, TBC1D1, TTR, P2RX7, RRP8, ELK3, ZNF436, PHACTR3, IBTK, CNBP, OAF, AGO1, BANP, HAVCR2, ITGB1, EZH1, PDCD5, USP7, MIDN, ALAD, CLMP, OARD1, FGFR1, IRF5, STK40,
PPP2R5C, IDH2, LAPTM4A, SEMA6A, MAML3, MB, OR51B4, RCOR2, PARP11, PTMA, PRDM8, GATA4, HOXA7, NMNAT3, RTF2, CENPU, TCP11L2, MLLT6, ETV1, CSPG5, PHLDB2, SMIM20, LIMK2, NFYC, TIGAR,
MSL1, LEPR, ATP5PD, C19orf12, NPRL3, KCNH2, RBM15, NIBAN2, MCM7, MYH7, RANBP3, SCGB3A1, LDLRAP1, RIN3, FREM1, SHC3, LAMB1, PDLIM4, KCTD1, RTRAF, GDF5, RYR3, SBNO2, OSTM1, TDRD7,
GLIPR2, CDH11, GPR18, SNX5, ZFAND5, TLE3, ZNF827, FAM178B, FBXO34, LRIG1, F3, SEMA3B, TEKT4, CAPZA2, TRIM41, CIC, CASZ1, DICER1, IGSF8, TYRO3, JAG1, MUC1, EFHD2, ATP8B4, C1orf198,
YWHAH, SPEF1, FHOD1, ICA1, RHOBTB1, SLK, TPCN1, TUBB2B, TRAF4, C6orf15, FADS2, LAMA1, DTX4, SOX13, SPRY2, FZD8, PDXDC1, KANSL1, CCDC42, MC1R, DLST, MYRFL, PSD3, TRIT1, JUND,
TTC39A, NFIA, PIRT, SH3PXD2A, ADGRE5, SCUBE3, RNF139, HHIP, AUTS2, SAMD14, MCAM, EXOSC9, KCNC3, MLLT3, NNAT, CERK, DZIP3, ALCAM, WNT7B, LAMA4, SOX2, MC4R, RBP7, SLC35D3, KIF21A,
PPM1K, DENND2C, ITGB5, INSM1, IQGAP2, SHB, MTHFD2, SLC22A5, NR4A1, USP28, SHISA2, GADD45G, NADK, PXYLP1, ESAM, BTBD17, SLC43A2, FIGNL1, TGIF2, JMY, LINGO1, LRRC36, GYPC, APOBEC2, FAM50B,
ERCC6L2, DUSP1, CSRNP3, PDE4A, SLC22A23, PPP1R10, STRA6, ITGB8, DLK1, CCER1, CLYBL, MYL9, DPYSL3, WHRN, MEIS1, WDR81, RRAGD, SOX4, EPB41, MKRN3, MCL1, CLIC5, CHRNA4, NEUROG1, FBXW2,
PGPEP1L, CRIP1, MYH10, NR4A3, CRB1, TBX15, MEX3A, RACK1, MGST3, ZNRF4, TSC22D1, SH3BP4, ERBB4, CPM, DUSP2, SQSTM1, EEF1A1, HAND1, GRB10, FAM234B, DCTN6, AGAP3, CCIN, FBP2, ZNRF2,
VRK2, THRA, SECISBP2L, RPP25, RAB4A, FURIN, NOC3L, ORMDL3, UNC13A, FASN, FOS, AP3M2, DAND5, EPHA2, CHD3, UBE2Q2, KCNQ1, ANKRD55, FOXJ2, TMEFF1, CYP11A1, GRM4, BCL2L1, HOXC10, TJP2,
CPVL, TMEM231, SDHAF4, TNRC6B, DIPK2A, HIVEP2, LCOR, H1-2, TEX35, HOXC11, CTTNBP2NL, FRMD4A, UBE2E3, DLL1, COMMD8, ATRNL1, PKIB, MED13, MMP28, MYL12A, DACT3, VCF1, RPL10A, QKI, LAG3,
SYDE2, PDZK1IP1, MTCL1, RAP1B, LIF, KLF7, LYSMD3, GPR84, PSMC2, CARMIL1, ZNF292, MRPL45, P4HTM, TMEM270, NRP1, OR51M1, CDC14B, FMC1, PPM1F, ZNF692, HSPA12B, LAMA5, DLG5, ANP32B, OR6S1,
CACNA2D2, SLC52A3, RCC2, HOPX, TUBGCP3, TMEM119, PTPRK, CHRNA1, ALPI, H19, MPP2, COL1A1, CBFA2T2, TENM3, AXIN2, B4GALT4, H2BC11, PDGFA, GOSR2, RAP2A, PIK3R3, PPFIBP1, BMI1, CASQ1, RELN,
MTUS1, FOXC2, CCN2, EVA1B, TEX2, HOXA9, IGF1, SHROOM3, NANOS3, CREBBP, TUBA1A, SLC17A6, KIF18A, GNG10, NEUROG2, CCDC69, NECTIN3, SPIRE1, KSR1, ASB6, AHNAK2, EPB41L3, CITED4, ADORA3, ACTB,
FBXO30, LMNTD1, NWD1, PTP4A3, PPP1R9A, NUMB, HEG1, SST, SETD5, UBL7, EFNA5, TIMP2, TXLNB, COX17, OTX2, SCHIP1, DTX3, PPP1R9B, PLA2G6, SNCAIP, SLC39A10, DBX1, GLIS2, ADGRB1, MCOLN2,
KIF26B, CNTNAP2, TBL1X, FNBP1, IGF2BP1, STMN1, GPR146, IER2, GPIHBP1, ITSN1, ARHGAP26, PTCH1, KALRN, RUBCN, EPB41L2, TRAK2, PDGFRA, FOSB, TWIST1, PTPRG, ASXL3, ABCC6, SPATC1, CLK3, KLHL21,
GSK3A, PMP22, MEST, STMND1, FLNA, FOSL2, CUL5, ENO1, SSBP4, RASSF4, PLXNA2, NCOA7, PIM1, MOB3B, PDZD2, VEGFC, NFASC, CCDC88C, RGMA, ADCY6, TMEM167B, ADGRA2, ATP2B2, CIRBP, CAPRIN1,
EIF4A2, CCN1, NAPG, NFYB, EML1, FBXO47, BIK, ZNF608, SAPCD1, AJUBA, C5orf63, NCOA4, GLE1, SETX, MANBAL, CITED2, PRDX6, PAX3, RND2, GATAD2A, MICALL2, GLIS3, PITX1, EIF4E, P2RY13,
SOX1, F2RL1, FAM131C, POU2F1, PROM1, USP34, ADPRHL1, CAPN5, WBP1L, ADAM19, MAPKAPK2, ATP2B4, TRIM27, DNM1, LRP5, FEZ2, SUB1, AFG2B, RPL28, CDH3, TGIF1, SLC35F3, ST3GAL5, NAV1, FRMD6,
ZNF217, BRD2, VIT, SFPQ, FEM1B, USP49, SLC25A4, CSPG4, CPA2, ARID3A, SNX18, CCDC14, DKK2, RARB, GYG1, ZNF367, AP3S1, ARID2, CAMTA1, PAK1IP1, TSHZ3, NFE2L1, GNG2, CDH13, HSP90AB1,
HNRNPAB, TMEM278, KLF10, TAGLN2, BBC3, CD248, ZIC4, DHRS3, IVNS1ABP, GBE1, RNF122, ID3, WDR26, TAF13, CELF2, TSPAN4, LEKR1, HSF2, EZR, RNASEL, MBNL1, FBXO11, SLCO2A1, AAAS, LHFPL6,
CPA4, CSNK2A1, ABTB2, EXT1, SPATS2, CCT2, NUDT2, CNR2, TPRA1, CRYBG1, WIPF1, CAVIN1, NUP210, TBXAS1, FTL, ELAVL4, TPM4, CXCL16, POU3F2, AP5S1, KLF3, CIPC, GLO1, TMEM40, MPZL1,
DNM3, MYO5B, HOXD12

Study: PMID:20729851
